# 2-acylglycerol O-acyltransferase activity

Organism: Arabidopsis thaliana
Source: Gene Ontology annotations
Aspect: molecular function
Evidence codes: IDA direct assay

Catalysis of the reaction: acyl-CoA + 2-acylglycerol = CoA + diacylglycerol.

Genes annotated directly (1):
- LysoPL2 (lysophospholipase 2): enables, IDA PMID:22915575

Identifier: GO:0003846
Parent terms: is a acylglycerol O-acyltransferase activity
